Harbinger transposase derived genes
Homo sapiens, HGNC gene groups

The human genome encodes two proteins with homology to proteins encoded by Harbinger elements: HARBI1, a domesticated transposase-derived protein, and NAIF1, which contains a trihelix motif similar to that described in the Harbinger Myb-like protein. Physical interaction, subcellular localization, and DNA-binding activities of HARBI1 and NAIF1 suggest strong functional homologies between the Harbinger3_DR system and their related, host-encoded counterparts. References: PMID:18339812.

Identifier: HGNC group 3471
Parent terms: subgroup of DNA transposon derived genes

Members (2):
- HARBI1 (harbinger transposase derived 1)
- NAIF1 (nuclear apoptosis inducing factor 1)
